Cell type: Spermatocytes
Species: Homo sapiens
Database: PanglaoDB
Organ: Reproductive
Germ layer: Mesoderm

Other markers (22):
- ACR (acrosin)
- CAPN1 (calpain 1)
- CD46 (CD46 molecule)
- GCNA (germ cell nuclear acidic peptidase)
- GKAP1 (G kinase anchoring protein 1)
- IGF2 (insulin like growth factor 2)
- INHBB (inhibin subunit beta B)
- JAKMIP1 (janus kinase and microtubule interacting protein 1)
- NOTCH3 (notch receptor 3)
- OSR2 (odd-skipped related transciption factor 2)
- PGK2 (phosphoglycerate kinase 2)
- PRM1 (protamine 1)
- PRM2 (protamine 2)
- SMCP (sperm mitochondria associated cysteine rich protein)
- SPATA33 (spermatogenesis associated 33)
- SYCP1 (synaptonemal complex protein 1)
- SYCP2 (synaptonemal complex protein 2)
- SYCP3 (synaptonemal complex protein 3)
- TEX101 (testis expressed 101)
- TNP1 (transition protein 1)
- TP73 (tumor protein p73)
- TXNDC8 (thioredoxin domain containing 8)
